Organism: Homo sapiens
Source: CellMarker 2.0
Tissue: Decidua
Condition: normal

Marker genes (14):
- CD7 (CD7 molecule): experiment (PMID 34168655)
- CHST12 (carbohydrate sulfotransferase 12): experiment (PMID 34168655)
- CTSW (cathepsin W): experiment (PMID 34168655)
- GNLY (granulysin): experiment (PMID 34168655)
- GZMB (granzyme B): experiment (PMID 34168655)
- IL2RB (interleukin 2 receptor subunit beta): experiment (PMID 34168655)
- KIR2DL3 (killer cell immunoglobulin like receptor, two Ig domains and long cytoplasmic tail 3): experiment (PMID 34168655)
- KLRC1 (killer cell lectin like receptor C1): experiment (PMID 34168655)
- TESC (tescalcin): experiment (PMID 34168655)
- TMIGD2 (transmembrane and immunoglobulin domain containing 2): experiment (PMID 34168655)
- TNFRSF18 (TNF receptor superfamily member 18): experiment (PMID 34168655)
- TRDC (T cell receptor delta constant): experiment (PMID 34168655)
- XCL1 (X-C motif chemokine ligand 1): experiment (PMID 34168655)
- XCL2 (X-C motif chemokine ligand 2): experiment (PMID 34168655)

Cell type: Natural killer cell, Decidua
Cell Ontology: CL:0000623
Papers: The Immune Atlas of Human Deciduas With Unexplained Recurrent Pregnancy Loss. Frontiers in immunology 2021 (PMID 34168655)
